# CTCF GM12878 HG19 (part 2 of 2)

Organism: Homo sapiens
Source: ChEA3, ENCODE ChIP-seq library
Content: genes bound by the factor in one ENCODE ChIP-seq experiment

Putative targets, continued:
TCF12, STEAP1, URB2, DYNLT5, BRCA2, NUDT22, HEATR5B, PRIM2, ENO2, HACL1, SPECC1, ATP6V1G2, NOXA1, HAUS5, SHPK, RAD18, TBC1D19, HSDL2, PI4KA, SLC37A2, BORCS5, ALG10, DNMT3A, SDC1, TTC21B,
CADM1, DMAP1, GOSR1, COG4, ASNSD1, SLAIN2, MNX1, DGCR6L, RNLS, HERPUD2, ZEB2, DHX38, TBC1D23, LASP1, PIGP, ZNHIT3, ATL3, TMEM221, KANSL3, ZNF557, TBC1D1, TNS1, PDE8A, RGMB, DVL2,
SPAG7, RASGEF1C, POLDIP3, GLB1L3, ANAPC2, HMSD, NEXMIF, GSTP1, QRSL1, SLC25A51, PNPT1, E2F8, SLC25A40, MTDH, SCAP, COG6, ADAM15, ATP1A1, HS3ST3B1, HSPBAP1, PLEKHF2, TP53I11, BTG2, DGCR6, STIP1,
ACBD7, CPD, TSFM, CFAP58, MOB1B, INSYN2B, POLR3D, IFT46, SRP72, INCA1, LDAF1, CES2, ZNF251, ANKRD34A, TSSK6, TNFRSF21, CCPG1, TXNIP, RPS15, CX3CL1, LENG1, ATG9A, BCL2L1, ENOX1, MCFD2,
PMS2P3, IER5L, FBXO6, ARIH2, RAB5A, NUP54, NADK2, ZC3HAV1, ADAT1, FAU, DYNLT2, ANTKMT, SCO2, ZNF786, DGAT2, KLHDC2, ZFC3H1, ZNF263, MIR3178, KIF21A, RERG, DFFB, ANKFY1, CRACR2A, DHRS4,
KCNT1, EFHC1, SIVA1, WRNIP1, HBS1L, MYLIP, RNF11, HLTF, GGCX, APBB1IP, TASP1, RNF41, IQCB1, GALT, CNNM4, ZNF503-AS2, PSMD9, RNU4ATAC, DTD1, YTHDF2, DHX40, PML, CLK4, GPSM2, GNPTG,
CASTOR3P, ZFYVE19, VPS4A, SLC13A5, TMED7, KLF10, TMEM37, GUCY1B2, IMMP1L, CCBE1, RSAD1, FAM53B, TFAP4, LRRC49, ZNF17, LPAR1, NEDD1, NUDT17, WFDC10A, FTO, FAM66B, LACTB, RNF216, NEAT1, POLR3A,
STARD7, TLR1, MTRF1L, ATP12A, UBAC1, IGSF9B, SNORD42B, PRKCH, CHGB, RDX, SLC23A2, EIF3C, BCAR3, FHOD1, MRPL40, CATSPER4, KAT7, MDFIC, TCTN1, OSBPL3, MGST2, IGHMBP2, CDKL5, YME1L1, MRPL38,
DENND5A, ALKBH4, LINC02389, ERP29, SLC9A8, DRAM1, CHCHD1, TIMM8A, PCDHGC3, HPS3, CDK6, PRRT3, AXIN1, TSTD2, RPS9, DDX50, P4HA1, JADE1, HMX2, MOGS, CGB2, PIK3R5, PDIA4, TSC22D2, ATG16L2,
RPLP1, AKAP17A, ABCC10, MRPL17, DLST, GNPDA1, CUEDC2, CARS2, BOLL, PRKDC, MZT2A, MIR639, MCIDAS, ODAD1, WDR7, LDB1, TBC1D17, DTWD2, MARVELD2, SNHG20, MRPL44, CEP20, KIFAP3, UBE2Z, FBXO42,
HGH1, PAK6, SPINK2, NANP, ZNF205-AS1, CD1D, TMBIM1, POLR2D, PDGFRL, EHD2, PPIG, CPE, ZKSCAN3, ALG2, RDH11, PLEKHA8, MRPS33, NFS1, ESAM, MTHFR, CDC27, NARF, MTF2, ZNF815P, COL19A1,
ZFP36L1, FAM225B, ZNF701, TMEM164, DET1, CHEK2, METTL5, INPP5D, RIMS1, ABHD8, CUL5, PLD6, TAF1A, GPR19, GIN1, TMEM107, EIF3G, NTS, SNHG6, UCHL3, SPRED2, RARS1, MAP2, BRD7, RPL41,
TEX261, TMEM255B, NEURL3, NDUFAB1, TSLIG1, HBQ1, SLC25A48, NRF1, JMY, MIS18A, PNKP, SLC25A39, GUCY1B1, FLT3LG, TLCD3A, ITPKC, ATN1, PPOX, ANKRD54, SLC27A2, TSN, HOTAIRM1, NOC4L, ITPRID2, HSPA4L,
RPSA, SLC19A1, NOMO2, CUX1, NME6, DDX20, RRAGD, TNFRSF10B, SVIL, LINC01530, LPIN3, NR4A3, GON4L, ISOC1, TOMM22, PAH, DCUN1D5, KREMEN2, KHK, SCRN2, SH3GLB1, GJC3, RPL32, ALKBH2, PIGG,
AADAT, RBM12, MCM6, RPS7, RNF224, STX18-AS1, KIFBP, HMGB3P1, MICAL1, IPO11, CFAP97, PXYLP1, USP28, TIGD4, LCMT1, SLC60A2, ERO1A, PPM1N, FZD4, GLO1, AP4B1, EIF4G1, ACTR1A, ZNF594, RAB12,
ZNF614, ACYP2, LSM11, TUBB2A, FSD1L, BOD1L1, DUSP11, FBXO34, INO80B-WBP1, MIR4683, ANKRD20A5P, MTIF2, SNORD124, RBL2, NDUFA10, DYNC2H1, FOXA3, ABCC4, CEBPZ, HDDC3, PXT1, MIGA1, MAP3K15, HSPA2, NOC3L,
NGRN, NDC1, RPTOR, NDUFV3, NFKBIL1, RUBCNL, CDKN2B-AS1, CELF1, KCTD6, RPP14, ZNF646, CENATAC, KDM3B, TAF9B, HIC1, PDCL3, EIF3M, KDELR2, CCDC148, RPS17, AKAP1, CT45A1, SEMA6A, ITFG1, RFFL,
SLC17A9, CAD, MALL, PRTFDC1, SEC13, PPID, MRPL10, ERAL1, F2RL1, EMB, LRRC20, PXN, N4BP2L2, CIP2A, RNASEH1, NRTN, MYL12B, ARF1, AHI1, RUFY4, ASTE1, CMTR1, TEX22, LINC00102, MDH2,
DOK3, CLOCK, MNAT1, GNAI2, UROD, PNPLA6, SYPL1, ZNF589, CD79A, YDJC, CAND1, TRUB1, TFPT, TBCCD1, GADD45G, NABP1, SETDB1, PDGFD, TMTC4, AKR1B15, GGNBP1, EMG1, SNORD115-47, SORL1, CNR1,
MX1, EFR3A, COQ10A, NXPH4, CNNM3, COPS3, SOAT1, ROPN1L, NABP2, ATG2B, MIR564, UBL7, EEF1AKMT1, TEN1-CDK3, RCAN2, HPD, SPG11, ACP2, KY, MTMR6, ROR1, CEP43, DNAJC25, ADAMTSL5, CCDC77,
ZNF140, LIX1, AMZ2, SCIMP, JMJD4, C2CD5, COX8A, DPH3, MIR3945, TYMS, SLC3A2, HCFC1R1, MIR1915, STAG1, CHDH, PEX5L, CWF19L2, HYOU1, ORMDL3, PRMT1, ATP6V0B, PYGO2, RLF, GAA, RANBP6,
ZNF709, PAGE4, CHCHD5, NHLRC1, WDR27, DUSP18, GFM1, RPS10, MIB2, G6PC3, KLHDC9, TIMMDC1, ZNF138, HOMER3, TMEM106A, USP2, KIF11, ZNF605, TNFRSF13B, METTL6, B2M, CDK5RAP1, SELL, MPPED2, DMAC2,
FKBP4, FBXO7, TMEM208, VPS11, MFN1, HELB, SERGEF, RFESD, DESI2, SMARCC2, MIR152, SAP30, SCFD1, STARD5, DHRS4L1, NKIRAS2, TMEM41A, TAPBPL, NDUFAF4, TMEM134, USP32, MDM4, GTF2H2B, AQR, SUSD1,
SNAR-G2, MRM1, GCA, DHX58, LRRC57, ME1, VPS37B, ABHD1, FYN, GAB1, ZNF512, RAB6A, EPHB1, BAG5, BCRP2, PDCD11, B3GLCT, TTC5, ZBTB3, PRDX4, CABLES1, MRPS14, DYNC1H1, PCDHB2, IKBIP,
IARS1, AP3S1, KRTCAP2, TIMM8B, FAM66C, MAP3K10, FKBP1A-SDCBP2, NMB, HEXIM2, CSPP1, MYO1B, NDUFS3, OTUD4, SLC25A44, ZNF875, B4GALT2, ZNF749, STAM2, ZSWIM1, CMTR2, ANKRD2, ARHGAP18, UFD1, ZNF543, TRPT1,
ZNF862, FCHSD1, WTAP, POU5F2, NDRG1, PPP1CA, ATP5MF-PTCD1, PLEKHJ1, ZNF587, MIR4453, FADD, GLTP, GSTM1, DNLZ, CDC25B, DTWD1, RP9P, ATL1, ITPR2, LEMD2, ZNF121, ZBTB39, FAM111B, DDX6, CCDC59,
GALK2, PCGEM1, ATP5ME, PSMD8, OPTN, RUFY2, PAK1, AP5M1, UNC50, BLOC1S5, GRPEL2, ALDH6A1, MIR3124, MYH7B, MIR3661, IL1RAP, SHB, PEX11G, MIR148A, RPL38, IFT74, AHCY, TTC13, HEXB, NAA80,
TMC4, TOR2A, DTX3, RACGAP1, THAP2, CSRP1, APOO, SNRPD3, ABCC3, TALDO1, BRD3OS, PRSS30P, STX16, CASP2, LEPROTL1, TSSK3, KLHL3, DHCR7, NIT1, FRY, TLN1, STAM, PPCS, UBE2Q2P1, HIBCH,
RPS4X, ARV1, LUZP1, ARPC3, S1PR4, SLC16A1, ALDH18A1, GJA3, SCN2A, SMPD2, PLOD3, RPL12, MAP3K5, TAMM41, NOMO1, PDS5A, SOCS4, ANP32B, ADCK5, RNASEK, CERS6, AAAS, TAB1, DENND1B, SLC66A2,
WIPF2, TP53BP1, VPS37A, C2CD3, GUSBP1, ABCA3, DPP8, LAMTOR5, MICU2, SNORD111B, BTBD17, PIGY, FAM43A, GYG1, KIF9-AS1, TFG, TCIRG1, MAT2B, SNAI3-AS1, OSBPL6, PPP1R3D, TFRC, TBC1D14, PPIF, ACTR6,
NIP7, AP4M1, SNORD32A, ZBTB45, DHRS11, EMC9, PNRC1, RPL26, PSMD11, CREB3L4, GNB1L, KANSL2, FRS3, TAF1C, NOA1, MARF1, UFSP2, KRT20, RELT, PSD3, CAB39, ANKRA2, HNRNPUL1, ATG7, SUPT4H1,
CYB561D1, MDN1, TACO1, ZNF346, ZNF398, ADAM32, SPHK1, LRRC71, KYAT1, ZSWIM8, PTK2, RHBDD2, AGFG1, USP30, NAGK, MYCBPAP, DNMBP, POFUT3, PDLIM1, JPT2, PCDHGA2, SP2, COQ6, C1RL, CIAO2B,
TMX1, SNAPIN, OGDH, ALCAM, DNAJC14, TMEM192, METTL1, ECI1, AARS2, MIR4658, EXOSC3, LY75-CD302, COQ2, MRPL54, RPL22, EIF4E2, TOM1, SCAMP3, GIT2, DCTN5, TMEM63A, HPS5, TNFRSF10A, CFAP263, BICRA,
CCDC63, DGUOK, ALDH7A1, PHB2, PLXNB3, TCTN3, GPKOW, ACBD6, AP2A2, PREB, UBR7, FAM171B, POFUT1, RPUSD4, RERE, CRCP, ETS2, SUCLG1, PKNOX2, FAM135A, RP9, LRRTM3, B3GAT3, RFC5, MDM2,
MCM4, NFKBIA, MAST1, CHMP6, EXD2, BIRC6, EPRS1, AHCYL1, FDFT1, ROR2, CALHM5, PTPRU, SLC35B4, RPL23AP82, IRAG1-AS1, CD80, ZNF180, BPIFA2, PRKCQ, TGS1, SNORD72, GLCE, RBM17, YBX3, ASPSCR1,
PRAME, HAUS6, AQP3, TK1, INO80E, B4GALNT1, CD82, ACTR3B, TMT1B, DUSP2, SPATA7, ZNF805, POLR1F, H3C2, COX5A, TIGD1, JPX, DOCK2, MB21D2, THOC5, STX8, CCDC13, CPEB2, SMAD6, TM7SF3,
MRPS30, EIF3H, USP15, ZNF616, DRAP1, ZNF582, ZDHHC7, C1QL4, TRA2A, COQ9, FAM76A, H6PD, CALCRL, UBE2G2, RPS28, NDST2, PRSS21, DENR, TTYH2, FXN, NR4A2, CDKN2AIP, EXOSC1, ABHD10, EMILIN2,
NBPF1, DOP1A, RSPH1, TCL1A, MARCHF8, SEC14L1, SIRT4, SH3BGRL3, ARL3, ATPAF2, SIN3B, MND1, LYN, GFPT1, CCNT1, ANKRD46, HPS4, UBE2O, SREBF2, ODAD4, SNAR-G1, DPP7, BAK1, GCAT, MRPL12,
ZMYND12, SELENOV, NUDT18, OSBPL7, TMED8, VPS8, YIF1A, PCDHGA11, PBLD, POLE2, ZNF114, EFCAB11, DPH1, ZNF282, SNX19, ADAM22, BNIP3L, CWC25, ERMN, NBEA, CDADC1, KAT6B, RETREG2, ZNF653, ROMO1,
DHRS13, SRPK1, STK11, GLIPR1L2, KRI1, SRGAP3, GSTZ1, CPNE4, ALDH5A1, CD8A, LINS1, SNAR-B1, NDUFV1, YTHDC2, IKZF3, DAZAP2, ACOT13, PRMT7, FBXO46, TMEM33, SPOPL, ZBTB49, LRIF1, ZNF621, U2AF1,
EIF1B-AS1, NHERF1, ATMIN, RNF215, CASK, DUSP14, TCEANC2, ANKIB1, CHAC1, TRAPPC4, ABHD6, PKIG, PLCXD2, AGAP2-AS1, ENY2, DOC2GP, ABCD2, HSPA14, FLCN, KDM1A, SRSF4, DNAJC8, PRAF2, CAMK2D, MAD1L1,
MIR4785, HTR1E, BAX, LRRTM4, ZNF234, SLC61A1, ERCC3, LRRC23, COL6A4P1, DIAPH2, BATF2, LDHA, DIAPH3, GRPR, TRIM38, EHD3, KCTD20, RNF138P1, NHP2, DNM1, MUCL1, CLDN6, DYNC1I2, LRRC36, AKIP1,
RPL39, DRG2, ACCS, NID1, MIR31HG, BLOC1S2, TET2, SLC37A4, KCNC1, ACSL1, FAM114A2, ZRANB2, VDR, AGAP2, IL17D, SLC25A16, ARHGAP4, ZNF785, LIMK2, PARP10, PRKRIP1, KIF23, TOMM20L, ZFAT, CKAP5,
APTX, CHD1L, RPRM, CASP7, XPNPEP3, ATP23, ANXA2, TMOD1, PPP6C, WDR81, CFAP251, CLUHP3, MINDY1, RPL10A, PTER, CHORDC1, EDN1, ENOSF1, ZSCAN16, SLC16A9, ZNF431, BOLA3-DT, CASP9, PCDHB12, AGTPBP1,
ZNF781, PGAP2, IRF1, ZNF649, FBXO10, HINT1, ILK, HIVEP1, RGS20, PDCD1LG2, GSTT1, KHDRBS3, POLE3, FGF7, ING1, EIF5B, GGACT, MICAL3, SFI1, SEPTIN10, CA13, PDCD5, TBPL2, RGS7BP, NDUFA8,
PIP4P2, NCOA4, PKIB, BAIAP2, LARS1, UQCRH, GCHFR, CD274, LINC00254, VPS37D, CPNE2, FABP5, CELF5, AFTPH, FKBP14, GOT2, MYO5A, REC8, PRKAG2, PCDHGA12, SUN1, SAXO2, DNAJC2, CLDN1, ARSA,
CBLN2, PAN3-AS1, P2RX4, ENO1-AS1, SNORA52, TREX1, TMEM65, ATAD2B, NPHP3-AS1, VGLL2, SINHCAF, RNF40, RABL3, PCDHB10, FBXO21, ZNF417, POM121, TDG, GPRIN1, NUP43, H2AX, PKN2, SPOCK1, WDR48, EFHD2,
TIPRL, NDUFA9, ERO1B, FASTKD5, STRBP, SYN1, GEMIN4, KLHL23, N4BP2, LRRK2, LRRC28, ECHDC2, FBXW5, ULBP2, DCLRE1B, MYH10, SLC39A1, PPP4R3B, CARM1, SLC9A5, MCM3AP-AS1, NUF2, CLINT1, CDK1, ZNF134,
NEDD4, VWA2, SRP68, ZNF266, BUB3, GPR160, STAU2, CDKN2C, NOM1, PHLDA3, TMED4, ZFP69B, KHDC4, TMEM50B, TMEM186, ITGB4, CTSH, LARS2, QDPR, SPRY4, RBSN, RSU1, CCNJ, GAS5, MOSPD3,
SLC26A6, BCO2, ALKBH5, ALOXE3, CDC123, RBM19, MRPS10, PSMC3IP, ZNF148, ZNF600, ZNF341, PRPF6, FOSB, RGS1, FBXO22, EML5, ONECUT1, ARL2, ZC3H14, EEF2K, DNM1L, WWOX, TMOD3, RRP1B, NDUFA13,
EEF1E1, ZNF767P, MED25, CREM, IFFO1, DBT, PDIA6, SUMF1, CTBS, AMOT, TM2D2, SLTM, HSD17B11, KYNU, TMSB4X, PRDX3, GEMIN7, AP4E1, DNAJC9, CMC1, SPIB, LRRC8C-DT, TARS1, PRDM1, SON,
VPS37C, ANKRD31, RAD21-AS1, MIR1322, BNIP1, GTF2F2, CCDC126, ELL2, MOB3B, GUSBP4, STRN3, ADORA2B, MIR1234, AAMP, MXI1, FAM199X, VTI1A, GOLGA5, WASHC4, NIPSNAP3B, SYNRG, PHAX, SOD2, MED28, ZNF397,
PTPN1, ATP1A1-AS1, GTPBP10, GBA1, SASH3, DDAH2, POLH, UMPS, DPH7, EXT2, TAF15, POGK, TRPV2, IARS2, ACKR3, NUBPL, NIPAL3, CPNE1, KLHL6, CPLANE2, CHP1, POLR3GL, ZNF814, EXD3, DIRAS2,
OS9, ARMC1, XRN2, SEMA4C, PPIL3, STRAP, SPOCD1, MESD, ARHGAP40, ABCA15P, ATAD2, TENM4, INTS5, PPDPF, DHTKD1, NEFL, DCAF10, SPPL2A, WDR41, CTNNA2, RPGR, MIR2277, CCDC69, HIGD2B, ISG15,
TMEM35B, SLC38A10, ZSWIM7, SNRPD1, FBXO28, QSER1, TMEM44, EPHA1, ZNF761, PKN3, CKAP4, SNX14, TRAF3IP2-AS1, FPGT, FKBP1A, DOK1, KIAA1328, PRICKLE3, CDC50A, SUMO1, MYO19, KAT5, BIRC2, FASN, RGS9,
GATAD1, TMEM18, ZNF75A, RBM48, RTN4R, EIF2AK2, MYBL1, NGLY1, CT62, FGF9, TMEM205, ULK4, TRAF6, NDUFA12, RPL17, COASY, TSLIG3C, GANAB, DCP1A, ELOVL1, MBD2, ARMC5, ORC5, LMTK2, LTN1,
KIAA0825, HABP4, CDKN2B, TSEN15, AKR1B1, ACAD10, STEAP2, STOML1, TOMM7, UTP15, MINK1, PPP1R14A, HAUS2, SNRNP200, GPER1, FUCA2, GPR3, NDUFB3, ATXN3, CISD3, IGF1R, SULF2, MIPEP, TAX1BP3, ZNF169,
TNKS, FHIP2B, EID2, FH, BAMBI, CEP192, CCL23, USP38, STRA8, ERAP1, HMGN4, SRP9, ODF2, NPR1, HTT-AS, CCDC144CP, GUK1, TRIM65, KIAA0753, SUGT1P3, ABCA17P, NUMB, DYNLT2B, FLRT3, RND1,
SLC19A2, ZNF627, ST3GAL5, BICDL3P, SH2B3, POLR2F, TFIP11, SSNA1, H4C5, TRIM61, CMAS, GAPVD1, MRPL16, FIBP, SLC37A1, ASAH2B, SNTB1, B9D1, SYMPK, COTL1, COA5, SORCS1, NOTUM, PAIP2, GPRC5B,
THYN1, SBDS, ELOVL7, NAA35, JMJD8, PSMD12, THAP1, ZNF221, N4BP1, ECE2, TMEM177, THEM5, TRIT1, MIR145, TJP2, SNX11, EXOC1, LPCAT1, ZNF461, CYTH3, VEZT, TSPAN16, ASAP3, RNF168, MRPL11,
CETN4P, IPO9, H1-4, YLPM1, GUSBP11, ZNF22, PTPRE, POLRMT, DENND6A, KLHL28, MFSD6L, ALG13, FDX1, SYNE2, TEFM, BIRC5, DGKD, COMMD4, GINS1, SEMA3G, GALNT14, PELI2, ERBB3, BLOC1S1, MIR4290,
ITGB7, ERI1, FRMD3, SPEF2, UACA, CPNE3, PCDHB7, JRK, ERCC5, DFFA, ZNF304, BACH2, ZNF764, LY9, AFG3L1P, MED18, OTUB2, SAMD12, NGFR, FAM3C, XIAP, RGPD8, PCDHA4, MYSM1, DCTN1,
COG8, IFT38, PHYH, ZDHHC1, RAB11A, ZNF821, DOCK6, MFAP3, PIP5K1C, ZDHHC6, HADHB, MED4, LMCD1, FTSJ3, CCZ1B, CLEC16A, ARID5B, WBP2, DHRS7, NOAZFP, MORN5, DHX37, H4C6, MIR1260B, TUBBP5,
BUB1, GPATCH2, CDC5L, DDX55, PFDN1, MAP3K1, MCM2, ATP6V1C1, TTC17, CDIPT, CCDC85C, IRF9, ARL4A, SPAST, LSM3, COMMD1, POLR3B, LMBRD1, FAM204A, SLC37A3, DEF6, RAB18, METTL27, SCD5, UCK2,
BPGM, PXMP4, HCG11, GAR1, BBS9, KRR1, PLPP6, TSC1, ACOX3, NOCT, SELENOT, TATDN2, NFE2L3, RPS3A, HINT3, TIPARP-AS1, ACAT1, TBCE, PRPF38A, TMEM272, INTS3, PSMA3-AS1, TUG1, NBL1, FAM124A,
CLU, AOX1, PPP3CC, HECTD2, FUZ, GADD45A, NDE1, CALCOCO2, ALAD, CCDC74A, ANKRD18DP, FNTB, PPIA, ANO6, KCTD12, RNF150, GLS, KBTBD4, TRNAU1AP, PARL, COIL, PSMB4, RPLP0, MRPL1, SYNM,
GREB1L, ZNF740, GLOD4, LPGAT1, RPS3, DIRC3, HOXC10, PLD1, CCDC34, ZDHHC18, STRIP2, IP6K2, GUCY2EP, AP3M2, COQ8A, UNC5CL, NAA16, S100PBP, INPP4A, DHRS1, VPS13C, DDX46, ADGRG6, VPS26A, DYNC2I1,
FAM89B, ZNF674, MYBBP1A, ENDOG, MCM8, NECAP2, HSF2, PPA2, EMC4, UPK2, GPCPD1, RCC2, TMEM184A, SH3RF1, SNCB, ROCK1P1, RPL36A, GRPEL1, PRNT, XRCC5, MEAF6, POMT2, TST, POC5, TUBGCP3,
CCNB1, PDE3B, METTL2B, POP1, RBM7, FANCI, ITGA3, TOMM6, ZMYM2, MRPS16, PSMD2, GPS2, E4F1, MAPK1, PSMD6, CIB2, CDK5RAP3, MIR3648-1, CLCN2, TMOD4, EML3, GPRC5A, SLC31A2, PCDHB18P, EIF2B4,
ZNF525, ELAVL4, EMC3, ZNF576, TBC1D20, RNF145, DERA, GBGT1, WRAP53, VRK1, MAF1, PARM1, SEPTIN7P2, TLCD5, FOSL2, BET1, ZC3H10, CSNK1G2, EIF1AD, MB, LINC00466, RGPD6, ASF1A, ZNF133, NRAS,
FAM151B, ENTPD4, ADGRG3, STYK1, METTL16, LUC7L2, CCDC142, CYTH2, MLH3, STIM2, SLC25A19, MAP6D1, ITGA1, AGTRAP, RPP30, TAF4B, KBTBD6, CLCF1, MPZL2, KCNAB2, ZKSCAN1, CLGN, ATG10, ANK3, TCN2,
IKZF2, PIK3IP1, VPS13D, PRRC2C, HSDL1, GIMAP2, NEK5, SKIL, ARNT, UBAP1, NLRX1, CHERP, PHC3, NCKAP1, SOCS2, TBX1, ZNF71, PIGF, SYK, ZNF783, RNF216P1, RFC1, ITGB1BP1, ATP10D, LMO4,
SLC25A5-AS1, SDAD1, TAF12, RAD9B, C2CD4A, ITGB3, CYB5B, SLC25A37, TPPP3, SNX17, NKAP, ALDOC, TBC1D9B, COMMD8, FAM201A, AZI2, STAT2, FNDC1, LRRC41, KCTD19, LEO1, FCER2, GNPAT, TRIM14, PCP4,
RBM34, MTERF1, LRWD1, RRP1, TMEM97, CEP135, VPS72, RNF123, NF2, ACO1, ZFP64, SNORD50A, ADAM10, FAM8A1, WDR45B, RSL24D1, NR2C1, IFITM2, HADHA, RBBP9, ATP6V1F, MPST, TCEA1, MRPS31, SYNGR1,
SPATA20, HS1BP3, GEM, COX7A2, CAP1, MATCAP1, SLC50A1, ZNF34, UNC45A, UBOX5, DCP1B, COPS4, GPT2, CCT4, PSAT1, NAMPT, NSMAF, H2AC17, POLR2M, BCR, KCNH1, MAK, ZNF702P, SPECC1L, RFTN1,
ZNF425, DOCK9, BRAT1, PIR, SLFN11, RAB2B, TOMM20, TOMM5, SCAMP1, DCUN1D4, C1QBP, STX17, GLUD2, CCP110, NCEH1, RND3, RCC1, HSBP1L1, POLR2C, NUDCD1, COPS9, HLCS, IDH3G, RSF1, EEF2,
SLC35G1, CATSPERG, EPB41L5, SNX24, PLIN2, GTPBP4, DRAM2, APBB2, CDS2, TMED3, RTN3, TMEM150A, GSS, MT1DP, ZNF620, SEC23A, PSMD13, CREBL2, SRPRA, SRSF10, PLCB3, RAD54B, H2AC8, ZSCAN9, DNAJC28,
CAMLG, NDUFB11
